Set: Regulation of Cell Migration Involved in Sprouting Angiogenesis (GO:0090049)
Species: Homo sapiens
Database: Enrichr library GO Biological Process 2026
Set type: genes annotated to a Gene Ontology biological process
Resource: http://www.geneontology.org/

Genes (35):
AKT3 ANXA1 CARD10 CIB1 DLL4 FGF2 FGFBP1 FOXC2 GATA2 GREM1 HDAC5 HDAC7 HDAC9 HMOX1 ITGB1BP1 JCAD KDR KLF4 MAP2K5 MEOX2 MMRN1 MMRN2 NOTCH1 NUS1 PDCD10
PIK3C2A PTGS2 RHOA RHOJ SRPX2 STARD13 TBXA2R TGFBR3 THBS1 VEGFA
